Organism: Danio rerio
Source: ZFIN single-gene phenotypes, by affected structure or process
Aspect: biological process

Genes whose perturbation gives this phenotype (1):
- akt2 (AKT serine/threonine kinase 2): (process quality) akt2<ihb505/ihb505> ZDB-PUB-170131-5; (process quality) akt2<ihb504/ihb504> ZDB-PUB-170131-5

Phenotype: anal fin morphogenesis
The process in which the anatomical structures of the anal fin are generated and organized. An anal fin is an unpaired medial fin on the ventral aspect near the caudal end of a fish, which provides lateral stability while swimming.
Identifier: GO:0035144
Parent terms: is a medial fin morphogenesis; part of anal fin development
